melanin biosynthetic process
Danio rerio, Gene Ontology annotations

The chemical reactions and pathways resulting in the formation of melanins, pigments largely of animal origin. High molecular weight polymers of indole quinone, they are irregular polymeric structures and are divided into three groups: allomelanins in the plant kingdom and eumelanins and phaeomelanins in the animal kingdom.

Identifier: GO:0042438
Synonyms: melanin anabolism; melanin biosynthesis; melanin formation; melanin synthesis
Parent terms: is a melanin metabolic process; is a secondary metabolite biosynthetic process; is a pigment biosynthetic process; is a phenol-containing compound biosynthetic process
Aspect: biological process
Evidence codes: IBA biological aspect of ancestor; IEA electronic annotation; IMP mutant phenotype

Genes annotated directly (3):
- tyrp1a (tyrosinase-related protein 1a): involved in, IEA
- tyr (tyrosinase): involved in, IBA; IEA
- oca2 (oculocutaneous albinism II): acts upstream of or within, IMP PMID:24330346
